Organism: Rattus norvegicus
Source: miEAA, MNDR precursor

microRNAs (1):
rno-mir-200c

microRNA set: Endometriosis
